Organism: Mus musculus
Source: Alliance of Genome Resources curated wild-type expression (part 1 of 3)
Aspect: anatomical structure

Genes expressed here (1152):
- 0710001D07Rik: (TS27, RNA in situ) PMID:15226823; (TS28, RNA in situ) PMID:15226823
- 1110065P20Rik: (TS28, RNA in situ) PMID:15226823; (TS27, RNA in situ) PMID:15226823; 1 more
- 1810009A15Rik: (TS27, RNA in situ) PMID:15226823; (TS28, RNA in situ) PMID:15226823
- 2410002F23Rik: (TS27, RNA in situ) PMID:15226823; (TS26, RNA in situ) PMID:15226823
- 2410004B18Rik: (TS28, RNA in situ) PMID:15226823; (TS26, RNA in situ) PMID:15226823; 1 more
- 2810037O22Rik: (TS27, RNA in situ) PMID:15226823; (TS28, RNA in situ) PMID:15226823; 1 more
- 4930533K18Rik: (TS28, RNA in situ) PMID:15226823; (TS27, RNA in situ) PMID:15226823
- A030001O10Rik (RIKEN cDNA A030001O10 gene): (TS27, RNA in situ) PMID:15226823; (TS28, RNA in situ) PMID:15226823
- A830039N20Rik: (TS27, RNA in situ) PMID:15226823; (TS28, RNA in situ) PMID:15226823
- A830080H07Rik (RIKEN cDNA A830080H07 gene): (TS26, RNA in situ) PMID:15226823; (TS28, RNA in situ) PMID:15226823; 1 more
- A930003A15Rik: (TS27, RNA in situ) PMID:15226823; (TS28, RNA in situ) PMID:15226823
- A930004D18Rik: (TS27, RNA in situ) PMID:15226823; (TS28, RNA in situ) PMID:15226823
- A930005G22Rik: (TS28, RNA in situ) PMID:15226823
- A930036K24Rik: (TS27, RNA in situ) PMID:15226823; (TS28, RNA in situ) PMID:15226823
- AA189760: (TS26, RNA in situ) PMID:15226823; (TS27, RNA in situ) PMID:15226823; 1 more
- Aak1: (TS26, RNA in situ) PMID:15226823; (TS28, RNA in situ) PMID:15226823; 1 more
- Aamdc: (TS26, RNA in situ) PMID:15226823; (TS28, RNA in situ) PMID:15226823; 1 more
- Abca13: (TS27, RNA in situ) PMID:31609468; (TS24, RNA in situ) PMID:31609468; 1 more
- Abca2: (TS28, RNA in situ) PMID:15226823; (TS27, RNA in situ) PMID:15226823
- Abcf1: (TS28, knock-in reporter) PMID:28542262
- Abcf2: (TS26, RNA in situ) PMID:15226823; (TS27, RNA in situ) PMID:15226823; 1 more
- Abhd14a: (TS27, RNA in situ) PMID:15226823; (TS28, RNA in situ) PMID:15226823; 1 more
- Abi1 (abl interactor 1): (TS27, RNA in situ) PMID:15226823; (TS28, RNA in situ) PMID:15226823
- Abl1: (TS28, RNA in situ) PMID:15226823; (TS26, RNA in situ) PMID:15226823; 1 more
- Acin1: (TS26, RNA in situ) PMID:15226823; (TS27, RNA in situ) PMID:15226823
- Ackr1: (TS27, RNA in situ) PMID:15226823; (TS26, RNA in situ) PMID:15226823; 1 more
- Acot7 (acyl-CoA thioesterase 7): (TS28, RNA in situ) PMID:15226823
- Adamts5 (ADAM metallopeptidase with thrombospondin type 1 motif 5): (TS28, knock-in reporter)
- Adar: (TS27, RNA in situ) PMID:15226823; (TS28, RNA in situ) PMID:15226823
- Adcy2: (TS28, RNA in situ) PMID:17229090
- Adgrb2 (adhesion G protein-coupled receptor B2): (TS28, knock-in reporter)
- Adgrg1: (TS26, RNA in situ) PMID:15226823; (TS28, RNA in situ) PMID:15226823; 1 more
- Adipor1: (TS28, RNA in situ) PMID:15226823
- Adipor2: (TS27, RNA in situ) PMID:15226823; (TS28, RNA in situ) PMID:15226823; 1 more
- Adnp2: (TS27, RNA in situ) PMID:15226823; (TS28, RNA in situ) PMID:15226823; 1 more
- Adsl: (TS27, RNA in situ) PMID:31609468; (TS24, RNA in situ) PMID:31609468; 2 more
- Agpat3: (TS28, RNA in situ) PMID:15226823; (TS27, RNA in situ) PMID:15226823
- Agpat5: (TS27, RNA in situ) PMID:15226823; (TS28, RNA in situ) PMID:15226823
- Agrn (agrin): (TS28, RNA in situ) PMID:15226823; (TS27, RNA in situ) PMID:15226823
- AI426330: (TS27, RNA in situ) PMID:15226823; (TS26, RNA in situ) PMID:15226823; 1 more
- AI847159: (TS28, RNA in situ) PMID:15226823; (TS27, RNA in situ) PMID:15226823
- Akr1b1: (TS28, RNA in situ) PMID:15226823; (TS27, RNA in situ) PMID:15226823
- Aldh3b3: (TS27, RNA in situ) PMID:15226823; (TS28, RNA in situ) PMID:15226823
- Alg3: (TS28, RNA in situ) PMID:15226823
- Amfr (autocrine motility factor receptor): (TS28, RNA in situ) PMID:15226823; (TS27, RNA in situ) PMID:15226823
- Anapc13: (TS24, RNA in situ) PMID:31609468; (TS27, RNA in situ) PMID:31609468; 2 more
- Anapc2: (TS27, RNA in situ) PMID:15226823; (TS26, RNA in situ) PMID:15226823
- Ankfy1: (TS26, RNA in situ) PMID:15226823; (TS27, RNA in situ) PMID:15226823; 1 more
- Ankrd33: (TS26, RNA in situ) PMID:15226823; (TS27, RNA in situ) PMID:20026326; 3 more
- Ankrd33b (ankyrin repeat domain 33B): (TS27, RNA in situ) PMID:15226823; (TS28, RNA in situ) PMID:15226823
- Anks3: (TS26, RNA in situ) PMID:15226823; (TS27, RNA in situ) PMID:15226823; 1 more
- Anp32e: (TS28, RNA in situ) PMID:15226823; (TS26, RNA in situ) PMID:15226823; 1 more
- Ap4e1: (TS28, RNA in situ) PMID:31609468; (TS24, RNA in situ) PMID:31609468; 1 more
- Apc: (TS26, RNA in situ) PMID:15226823; (TS28, RNA in situ) PMID:15226823; 1 more
- Aph1a: (TS27, RNA in situ) PMID:31609468; (TS28, RNA in situ) PMID:31609468; 1 more
- Appl2: (TS28, RNA in situ) PMID:15226823; (TS27, RNA in situ) PMID:15226823; 1 more
- Araf: (TS26, RNA in situ) PMID:15226823; (TS28, RNA in situ) PMID:15226823; 1 more
- Arfgap2: (TS27, RNA in situ) PMID:15226823; (TS28, RNA in situ) PMID:15226823; 1 more
- Arhgap23: (TS24, RNA in situ) PMID:31609468; (TS27, RNA in situ) PMID:31609468; 1 more
- Arhgap27: (TS28, RNA in situ) PMID:15226823; (TS26, RNA in situ) PMID:15226823; 1 more
- Arhgap31: (TS26, RNA in situ) PMID:15226823; (TS28, RNA in situ) PMID:15226823; 1 more
- Arhgef25: (TS28, immunohistochemistry) PMID:21663592
- Arl3: (TS28, RNA in situ) PMID:15226823
- Arl6ip1: (TS28, RNA in situ) PMID:15226823; (TS26, RNA in situ) PMID:15226823; 1 more
- Arln: (TS28, RNA in situ) PMID:15226823; (TS27, RNA in situ) PMID:15226823; 1 more
- Arnt: (TS25, RNA in situ) PMID:12502753; (TS27, RNA in situ) PMID:12502753
- Arr3: (TS28, immunohistochemistry) PMID:31048900; (TS28, immunohistochemistry) PMID:29361558; 2 more
- Arrdc3: (TS28, RNA in situ) PMID:15226823; (TS26, RNA in situ) PMID:15226823; 1 more
- Arsg (arylsulfatase G): (TS28, RNA in situ) PMID:15226823
- Ascl1: (TS27, RNA in situ) PMID:24148613
- Asf1b: (TS27, RNA in situ) PMID:15226823; (TS26, RNA in situ) PMID:15226823; 1 more
- Atat1: (TS26, RNA in situ) PMID:15226823; (TS28, RNA in situ) PMID:15226823; 1 more
- Atf2: (TS28, RNA in situ) PMID:15226823; (TS26, RNA in situ) PMID:15226823; 1 more
- Atoh7: (TS28, knock-in reporter) PMID:14623245; (TS27, knock-in reporter) PMID:32741043; 2 more
- Atp1b2: (TS28, RNA in situ) PMID:15226823
- Atp6ap2: (TS27, RNA in situ) PMID:15226823; (TS28, RNA in situ) PMID:15226823
- Atp6v0e: (TS27, RNA in situ) PMID:15226823; (TS28, RNA in situ) PMID:15226823
- Atp6v1b2: (TS27, RNA in situ) PMID:15226823; (TS26, RNA in situ) PMID:15226823; 1 more
- Atp9a: (TS28, RNA in situ) PMID:11015572
- Atxn7: (TS28, immunohistochemistry) PMID:12039035
- Atxn7l3b: (TS26, RNA in situ) PMID:15226823; (TS28, RNA in situ) PMID:15226823; 1 more
- Aurka (aurora kinase A): (TS28, RNA in situ) PMID:15226823; (TS27, RNA in situ) PMID:15226823; 1 more
- Aurkb: (TS28, RNA in situ) PMID:15226823; (TS27, RNA in situ) PMID:15226823
- AW125320: (TS27, RNA in situ) PMID:15226823; (TS28, RNA in situ) PMID:15226823; 1 more
- AW490107: (TS27, RNA in situ) PMID:15226823; (TS26, RNA in situ) PMID:15226823; 1 more
- Axin1: (TS28, RNA in situ) PMID:15226823; (TS26, RNA in situ) PMID:15226823; 1 more
- B4galt7 (beta-1,4-galactosyltransferase 7): (TS27, RNA in situ) PMID:15226823; (TS28, RNA in situ) PMID:15226823
- B930025B16Rik: (TS27, RNA in situ) PMID:15226823; (TS28, RNA in situ) PMID:15226823; 1 more
- B930036G03Rik: (TS26, RNA in situ) PMID:15226823; (TS28, RNA in situ) PMID:15226823; 1 more
- B930093H17Rik: (TS28, RNA in situ) PMID:15226823; (TS27, RNA in situ) PMID:15226823; 1 more
- Bacc1: (TS28, RNA in situ) PMID:15226823; (TS26, RNA in situ) PMID:15226823; 1 more
- Barhl2: (TS27, immunohistochemistry) PMID:14998930
- Baz2a: (TS28, RNA in situ) PMID:15226823; (TS27, RNA in situ) PMID:15226823; 1 more
- BB283400: (TS27, RNA in situ) PMID:15226823; (TS26, RNA in situ) PMID:15226823; 1 more
- Bbox1: (TS27, RNA in situ) PMID:31609468; (TS24, RNA in situ) PMID:31609468; 1 more
- Bbs2: (TS28, RNA in situ) PMID:15226823; (TS27, RNA in situ) PMID:15226823
- BC023719: (TS28, RNA in situ) PMID:15226823; (TS26, RNA in situ) PMID:15226823; 1 more
- Bcar1: (TS28, RNA in situ) PMID:15226823; (TS27, RNA in situ) PMID:15226823
- Bcl2: (TS28, immunohistochemistry) PMID:8030757
- BE949265: (TS26, RNA in situ) PMID:15226823; (TS27, RNA in situ) PMID:15226823; 1 more
- Bhlhe22: (TS28, RNA in situ) PMID:15226823; (TS27, RNA in situ) PMID:15226823
- Bin1: (TS28, RNA in situ) PMID:15226823; (TS26, RNA in situ) PMID:15226823; 1 more
- Birc5: (TS26, RNA in situ) PMID:15226823; (TS28, RNA in situ) PMID:15226823; 1 more
- Bltp1: (TS28, RNA in situ) PMID:15226823
- Bmp6: (TS28, RNA in situ) PMID:15226823; (TS27, RNA in situ) PMID:15226823
- Bmp7: (TS28, RNA in situ) PMID:15226823; (TS27, RNA in situ) PMID:15226823
- Bnip3l: (TS27, RNA in situ) PMID:15226823; (TS26, RNA in situ) PMID:15226823; 1 more
- Brd2: (TS28, RNA in situ) PMID:15226823
- Brd4: (TS28, RNA in situ) PMID:15226823; (TS27, RNA in situ) PMID:15226823
- Brd7: (TS28, RNA in situ) PMID:15226823; (TS27, RNA in situ) PMID:15226823; 1 more
- Brsk2: (TS27, RNA in situ) PMID:15226823; (TS26, RNA in situ) PMID:15226823; 1 more
- Bsg: (TS28, RNA in situ) PMID:9572580; (TS28, immunohistochemistry) PMID:15037112
- Bsn: (TS26, RNA in situ) PMID:15226823; (TS28, RNA in situ) PMID:15226823; 1 more
- Btbd17: (TS27, RNA in situ) PMID:15226823; (TS28, RNA in situ) PMID:15226823; 1 more
- Btbd9 (BTB domain containing 9): (TS28, RNA in situ) PMID:15226823; (TS27, RNA in situ) PMID:15226823; 1 more
- Btf3l4: (TS28, RNA in situ) PMID:15226823; (TS27, RNA in situ) PMID:15226823
- Btg1: (TS26, RNA in situ) PMID:15226823; (TS27, RNA in situ) PMID:15226823; 1 more
- Btg2: (TS26, RNA in situ) PMID:15226823; (TS28, RNA in situ) PMID:15226823; 1 more
- Bub1b: (TS28, RNA in situ) PMID:16110338
- C1qtnf4 (C1q and tumor necrosis factor related protein 4): (TS28, RNA in situ) PMID:15226823
- Ca2: (TS28, RNA in situ) PMID:15226823
- Cabp4 (calcium binding protein 4): (TS28, RNA in situ) PMID:15226823; (TS27, RNA in situ) PMID:15226823
- Cacna1d: (TS28, RNA in situ) PMID:19959638
- Cacnb2: (TS27, RNA in situ) PMID:15226823; (TS26, RNA in situ) PMID:15226823; 1 more
- Cacng4 (calcium channel, voltage-dependent, gamma subunit 4): (TS28, RNA in situ) PMID:15226823; (TS26, RNA in situ) PMID:15226823; 1 more
- Cadm1: (TS26, RNA in situ) PMID:15226823; (TS28, RNA in situ) PMID:15226823; 1 more
- Cadps: (TS27, RNA in situ) PMID:15226823
- Calb1: (TS26, immunohistochemistry) PMID:12619134
- Camk1: (TS27, RNA in situ) PMID:31609468; (TS24, RNA in situ) PMID:31609468; 1 more
- Camk1d: (TS28, RNA in situ) PMID:15226823; (TS26, RNA in situ) PMID:15226823; 1 more
- Camk2d: (TS27, RNA in situ) PMID:15226823
- Carf: (TS28, RNA in situ) PMID:15226823; (TS27, RNA in situ) PMID:15226823
- Cartpt: (TS28, RNA in situ) PMID:15226823; (TS27, RNA in situ) PMID:15226823
- Casp3: (TS27, immunohistochemistry) PMID:19805139; (TS26, immunohistochemistry) PMID:19805139; 2 more
- Casz1 (castor zinc finger 1): (TS28, RNA in situ) PMID:15226823; (TS26, RNA in situ) PMID:15226823; 1 more
- Cbx1: (TS28, RNA in situ) PMID:15226823; (TS27, RNA in situ) PMID:15226823
- Cbx2: (TS28, RNA in situ) PMID:15226823; (TS27, RNA in situ) PMID:15226823
- Cbx3: (TS28, RNA in situ) PMID:15226823; (TS26, RNA in situ) PMID:15226823; 1 more
- Ccar2: (TS27, RNA in situ) PMID:15226823; (TS28, RNA in situ) PMID:15226823
- Ccdc126 (coiled-coil domain containing 126): (TS28, RNA in situ) PMID:15226823
- Ccdc136: (TS28, RNA in situ) PMID:16110338; (TS28, RNA in situ) PMID:26965927; 1 more
- Ccdc43: (TS27, RNA in situ) PMID:15226823; (TS26, RNA in situ) PMID:15226823; 1 more
- Ccdc47: (TS27, RNA in situ) PMID:15226823; (TS26, RNA in situ) PMID:15226823; 1 more
- Ccl6: (TS28, RNA in situ) PMID:15226823; (TS27, RNA in situ) PMID:15226823; 1 more
- Ccm2: (TS28, RNA in situ) PMID:16455310
- Ccnd1: (TS27, RNA in situ) PMID:15226823; (TS26, RNA in situ) PMID:15226823
- Ccnd2: (TS27, RNA in situ) PMID:19449303; (TS28, RNA in situ) PMID:15226823
- Ccnd3: (TS26, RNA in situ) PMID:15226823; (TS27, RNA in situ) PMID:15226823; 2 more
- Ccni: (TS28, RNA in situ) PMID:15226823
- Ccnk: (TS27, RNA in situ) PMID:15226823; (TS26, RNA in situ) PMID:15226823; 1 more
- Ccnq: (TS28, RNA in situ) PMID:15226823; (TS27, RNA in situ) PMID:15226823
- Ccz1: (TS28, RNA in situ) PMID:15226823; (TS27, RNA in situ) PMID:15226823; 1 more
- Cd24a: (TS27, RNA in situ) PMID:15226823; (TS28, RNA in situ) PMID:15226823; 1 more
- Cd59a: (TS28, RNA in situ) PMID:15226823
- Cdc42ep4 (CDC42 effector protein 4): (TS28, RNA in situ) PMID:15226823; (TS26, RNA in situ) PMID:15226823; 1 more
- Cdca2: (TS27, RNA in situ) PMID:15226823; (TS28, RNA in situ) PMID:15226823; 1 more
- Cdca8: (TS27, RNA in situ) PMID:15226823; (TS28, RNA in situ) PMID:15226823
- Cdh11: (TS27, RNA in situ) PMID:15226823; (TS28, RNA in situ) PMID:15226823; 1 more
- Cdh20: (TS28, RNA in situ) PMID:10433813
- Cdh4: (TS27, RNA in situ) PMID:15226823; (TS26, RNA in situ) PMID:15226823; 1 more
- Cdhr1: (TS27, RNA in situ) PMID:15226823; (TS28, RNA in situ) PMID:15226823; 2 more
- Cdk5r1: (TS28, RNA in situ) PMID:15226823; (TS27, RNA in situ) PMID:15226823
- Cdk5r2: (TS26, RNA in situ) PMID:15226823; (TS28, RNA in situ) PMID:15226823; 1 more
- Cdk5rap3 (CDK5 regulatory subunit associated protein 3): (TS26, RNA in situ) PMID:15226823; (TS28, RNA in situ) PMID:15226823; 1 more
- Cdkn1b: (TS28, RNA in situ) PMID:15226823; (TS26, RNA in situ) PMID:15226823; 1 more
- Cdr2: (TS27, RNA in situ) PMID:15226823; (TS28, RNA in situ) PMID:15226823
- Cds1: (TS28, RNA in situ) PMID:15226823; (TS26, RNA in situ) PMID:15226823; 1 more
- Cebpa: (TS28, RNA in situ) PMID:15226823; (TS26, RNA in situ) PMID:15226823; 1 more
- Celf3: (TS28, RNA in situ) PMID:15226823; (TS26, RNA in situ) PMID:15226823; 1 more
- Celf4: (TS26, immunohistochemistry) PMID:23932931
- Cenpk: (TS26, RNA in situ) PMID:15226823; (TS28, RNA in situ) PMID:15226823; 1 more
- Cenpt: (TS27, RNA in situ) PMID:15226823; (TS28, RNA in situ) PMID:15226823
- Cenpw: (TS26, RNA in situ) PMID:15226823; (TS28, RNA in situ) PMID:15226823; 1 more
- Cep164: (TS27, knock-in reporter) PMID:31990917; (TS28, RNA in situ) PMID:15226823; 1 more
- Cerkl: (TS28, immunohistochemistry) PMID:23142158
- Cfap20: (TS28, RNA in situ) PMID:15226823; (TS27, RNA in situ) PMID:15226823; 1 more
- Cfap251: (TS26, RNA in situ) PMID:15226823; (TS28, RNA in situ) PMID:15226823; 1 more
- Cfap36: (TS27, RNA in situ) PMID:15226823; (TS26, RNA in situ) PMID:15226823; 1 more
- Cga: (TS26, RNA in situ) PMID:15226823; (TS28, RNA in situ) PMID:15226823; 1 more
- Cgas: (TS28, RNA in situ) PMID:15226823
- Cgrrf1: (TS28, RNA in situ) PMID:15226823
- Chaf1b: (TS28, RNA in situ) PMID:15226823; (TS27, RNA in situ) PMID:15226823; 1 more
- Chd7: (TS28, immunohistochemistry) PMID:36343670; (TS27, immunohistochemistry) PMID:36343670; 1 more
- Chga: (TS27, RNA in situ) PMID:15226823; (TS26, RNA in situ) PMID:15226823; 1 more
- Chgb: (TS26, RNA in situ) PMID:15226823; (TS27, RNA in situ) PMID:15226823; 1 more
- Chka: (TS27, RNA in situ) PMID:15226823; (TS28, RNA in situ) PMID:15226823
- Chpt1: (TS24, RNA in situ) PMID:31609468; (TS28, RNA in situ) PMID:31609468; 1 more
- Chrm1: (TS28, RNA in situ) PMID:15226823; (TS26, RNA in situ) PMID:15226823; 1 more
- Chrnb3: (TS26, RNA in situ) PMID:15226823; (TS28, RNA in situ) PMID:15226823; 1 more
- Chst14: (TS28, RNA in situ) PMID:15226823; (TS27, RNA in situ) PMID:15226823
- Ciao1: (TS28, RNA in situ) PMID:15226823; (TS27, RNA in situ) PMID:15226823; 1 more
- Cirbp: (TS26, RNA in situ) PMID:15226823; (TS28, RNA in situ) PMID:15226823
- Cited4: (TS28, RNA in situ) PMID:15226823; (TS27, RNA in situ) PMID:15226823
- Cks1b: (TS26, RNA in situ) PMID:15226823; (TS27, RNA in situ) PMID:15226823
- Clec11a: (TS27, RNA in situ) PMID:15226823; (TS28, RNA in situ) PMID:15226823; 1 more
- Clec2e: (TS28, RNA in situ) PMID:15226823
- Clip3: (TS27, RNA in situ) PMID:15226823
- Clk1: (TS27, RNA in situ) PMID:15226823; (TS26, RNA in situ) PMID:15226823; 1 more
- Clk2: (TS27, RNA in situ) PMID:15226823; (TS28, RNA in situ) PMID:15226823; 1 more
- Clmb: (TS28, RNA in situ) PMID:15226823; (TS27, RNA in situ) PMID:15226823
- Cln6: (TS28, RNA in situ) PMID:15226823; (TS26, RNA in situ) PMID:15226823; 1 more
- Clpb: (TS28, RNA in situ) PMID:15226823; (TS27, RNA in situ) PMID:15226823
- Clstn1: (TS28, RNA in situ) PMID:15226823; (TS26, RNA in situ) PMID:15226823; 1 more
- Cltb: (TS27, RNA in situ) PMID:15226823; (TS26, RNA in situ) PMID:15226823; 1 more
- Cmtr1: (TS28, RNA in situ) PMID:16110338
- Cnbp: (TS28, RNA in situ) PMID:15226823
- Cnga1: (TS28, RNA in situ) PMID:16110338
- Cngb1: (TS28, RNA in situ) PMID:16110338
- Cnot4: (TS28, RNA in situ) PMID:15226823; (TS26, RNA in situ) PMID:15226823; 1 more
- Cnot9: (TS27, RNA in situ) PMID:15226823; (TS28, RNA in situ) PMID:15226823
- Cog6: (TS28, RNA in situ) PMID:15226823
- Col16a1: (TS28, RNA in situ) PMID:15226823
- Col22a1: (TS28, RNA in situ) PMID:15226823; (TS26, RNA in situ) PMID:15226823; 1 more
- Col9a1: (TS25, RNA in situ) PMID:11527931
- Commd5: (TS28, RNA in situ) PMID:15226823; (TS27, RNA in situ) PMID:15226823
- Copb2: (TS28, RNA in situ) PMID:15226823
- Cops6: (TS26, RNA in situ) PMID:15226823; (TS27, RNA in situ) PMID:15226823; 1 more
- Coq10a: (TS28, RNA in situ) PMID:15226823; (TS27, RNA in situ) PMID:15226823; 1 more
- Cpe (carboxypeptidase E): (TS28, RNA in situ) PMID:15226823
- Cplx2: (TS27, RNA in situ) PMID:15226823; (TS28, RNA in situ) PMID:15226823; 1 more
- Cplx4: (TS28, RNA in situ) PMID:15226823
- Cpsf6: (TS27, RNA in situ) PMID:15226823; (TS28, RNA in situ) PMID:15226823; 1 more
- Cpsf7 (cleavage and polyadenylation specific factor 7): (TS27, RNA in situ) PMID:15226823; (TS26, RNA in situ) PMID:15226823; 1 more
- Cpt1a: (TS28, RNA in situ) PMID:15226823; (TS27, RNA in situ) PMID:15226823
- Crabp1: (TS28, RNA in situ) PMID:15226823; (TS27, RNA in situ) PMID:15226823; 1 more
- Crb1: (TS28, RNA in situ) PMID:11744384
- Crebzf: (TS28, RNA in situ) PMID:15226823; (TS27, RNA in situ) PMID:15226823; 1 more
- Cript (cysteine-rich PDZ-binding protein): (TS28, RNA in situ) PMID:15226823; (TS27, RNA in situ) PMID:15226823; 1 more
- Crlf3: (TS28, RNA in situ) PMID:15226823; (TS27, RNA in situ) PMID:15226823
- Crocc (ciliary rootlet coiled-coil, rootletin): (TS28, RNA in situ) PMID:15226823; (TS27, RNA in situ) PMID:15226823; 1 more
- Crx: (TS26, RNA in situ) PMID:15226823; (TS28, RNA in situ) PMID:9390562; 14 more
- Crym: (TS27, RNA in situ) PMID:15226823; (TS28, RNA in situ) PMID:15226823; 1 more
- Csnk1a1: (TS28, RNA in situ) PMID:15226823
- Csnk2a1: (TS27, RNA in situ) PMID:15226823; (TS28, RNA in situ) PMID:15226823
- Cspg4: (TS27, RNA in situ) PMID:31609468; (TS28, RNA in situ) PMID:31609468; 1 more
- Cst3 (cystatin C): (TS27, RNA in situ) PMID:19449303
- Ctnnb1: (TS27, RNA in situ) PMID:15226823; (TS28, RNA in situ) PMID:15226823; 1 more
- Ctsb: (TS28, RNA in situ) PMID:21648018
- Ctsd: (TS28, immunohistochemistry) PMID:21648018; (TS28, RNA in situ) PMID:21648018
- Ctxn1 (cortexin 1): (TS28, RNA in situ) PMID:15226823
- Cul1: (TS26, RNA in situ) PMID:15226823; (TS28, RNA in situ) PMID:15226823; 1 more
- Cul9: (TS28, RNA in situ) PMID:15226823; (TS26, RNA in situ) PMID:15226823; 1 more
- Cygb: (TS27, RNA in situ) PMID:15226823; (TS28, RNA in situ) PMID:15226823
- Cyp46a1: (TS28, RNA in situ) PMID:15226823; (TS27, RNA in situ) PMID:15226823
- Cyp7b1: (TS27, RNA in situ) PMID:31609468; (TS24, RNA in situ) PMID:31609468; 1 more
- Dab1: (TS28, RNA in situ) PMID:29361558
- Dach1: (TS24, RNA in situ) PMID:10502109
- Dbn1: (TS24, RNA in situ) PMID:31609468; (TS27, RNA in situ) PMID:31609468; 1 more
- Dcc: (TS26, RNA in situ) PMID:10843775; (TS24, RNA in situ) PMID:10843775
- Ddah1: (TS28, RNA in situ) PMID:15226823; (TS26, RNA in situ) PMID:15226823; 1 more
- Ddit3: (TS28, RNA in situ) PMID:15226823; (TS27, RNA in situ) PMID:15226823
- Ddit4: (TS27, RNA in situ) PMID:15226823; (TS28, RNA in situ) PMID:15226823; 1 more
- Ddo: (TS27, RNA in situ) PMID:15226823; (TS28, RNA in situ) PMID:15226823
- Ddr1 (discoidin domain receptor family, member 1): (TS28, RNA in situ) PMID:15226823; (TS27, RNA in situ) PMID:15226823; 1 more
- Deaf1: (TS27, RNA in situ) PMID:15226823; (TS28, RNA in situ) PMID:15226823; 1 more
- Def8: (TS27, RNA in situ) PMID:15226823; (TS28, RNA in situ) PMID:15226823
- Dio2: (TS28, RNA in situ) PMID:15226823
- Dip2a: (TS28, knock-in reporter) PMID:26605542
- Diras2: (TS28, RNA in situ) PMID:15226823; (TS27, RNA in situ) PMID:15226823; 1 more
- Dixdc1: (TS27, RNA in situ) PMID:15226823; (TS28, RNA in situ) PMID:15226823; 1 more
- Dkk3: (TS28, RNA in situ) PMID:15226823; (TS28, RNA in situ) PMID:15527894; 2 more
- Dlg4: (TS28, RNA in situ) PMID:15226823; (TS27, RNA in situ) PMID:15226823
- Dll1 (delta like canonical Notch ligand 1): (TS27, RNA in situ) PMID:24148613
- Dmtf1: (TS28, RNA in situ) PMID:15226823
- Dnajc8: (TS28, RNA in situ) PMID:15226823; (TS27, RNA in situ) PMID:15226823
- Dnmt3b (DNA methyltransferase 3B): (TS25, immunohistochemistry) PMID:16288735
- Dohh: (TS26, RNA in situ) PMID:15226823; (TS27, RNA in situ) PMID:15226823; 1 more
- Dpm3: (TS28, RNA in situ) PMID:15226823; (TS27, RNA in situ) PMID:15226823
- Dpysl3: (TS28, RNA in situ) PMID:15226823; (TS27, RNA in situ) PMID:15226823
- Dpysl4: (TS27, RNA in situ) PMID:15226823
- Dr1: (TS27, RNA in situ) PMID:15226823; (TS28, RNA in situ) PMID:15226823; 1 more
- Dsn1: (TS28, RNA in situ) PMID:15226823; (TS26, RNA in situ) PMID:15226823; 1 more
- Dst: (TS28, RNA in situ) PMID:15226823
- Dtna: (TS28, RNA in situ) PMID:15226823
- Dtx4: (TS28, RNA in situ) PMID:15226823; (TS26, RNA in situ) PMID:15226823; 1 more
- Dusp5: (TS26, RNA in situ) PMID:15226823; (TS27, RNA in situ) PMID:15226823
- Dusp8: (TS28, RNA in situ) PMID:15226823; (TS27, RNA in situ) PMID:15226823; 1 more
- Dvl1: (TS28, RNA in situ) PMID:15226823
- Dvl2 (dishevelled segment polarity protein 2): (TS26, RNA in situ) PMID:15226823; (TS28, RNA in situ) PMID:15226823; 1 more
- Dym: (TS28, RNA in situ) PMID:15226823; (TS27, RNA in situ) PMID:15226823
- Dynlt1b: (TS28, RNA in situ) PMID:15226823; (TS27, RNA in situ) PMID:15226823
- Dyrk2: (TS28, RNA in situ) PMID:15226823; (TS27, RNA in situ) PMID:15226823
- Ebf1 (early B cell factor 1): (TS26, RNA in situ) PMID:15226823; (TS28, RNA in situ) PMID:15226823; 1 more
- Ebf4: (TS28, RNA in situ) PMID:15226823; (TS27, RNA in situ) PMID:15226823; 1 more
- Ebpl (emopamil binding protein-like): (TS27, RNA in situ) PMID:15226823; (TS28, RNA in situ) PMID:15226823
- Ece1: (TS28, RNA in situ) PMID:16110338
- Edc3: (TS27, RNA in situ) PMID:15226823; (TS28, RNA in situ) PMID:15226823
- Efcab14: (TS27, RNA in situ) PMID:15226823; (TS28, RNA in situ) PMID:15226823
- Egfl7: (TS28, RNA in situ) PMID:15226823; (TS26, RNA in situ) PMID:15226823; 1 more
- Egr1: (TS28, RNA in situ) PMID:15226823; (TS27, RNA in situ) PMID:15226823
- Ehd1: (TS28, immunohistochemistry) PMID:10395801
- Ehmt2 (euchromatic histone lysine N-methyltransferase 2): (TS24, immunohistochemistry) PMID:20671280
- Eif5: (TS28, RNA in situ) PMID:15226823; (TS26, RNA in situ) PMID:15226823; 1 more
- Eipr1 (EARP complex and GARP complex interacting protein 1): (TS27, RNA in situ) PMID:15226823; (TS26, RNA in situ) PMID:15226823
- Elf2: (TS28, RNA in situ) PMID:15226823; (TS26, RNA in situ) PMID:15226823; 1 more
- Elovl2: (TS28, RNA in situ) PMID:16110338
- Elovl4: (TS28, RNA in situ) PMID:15226823; (TS28, RNA in situ) PMID:12847421
- Elp2: (TS28, RNA in situ) PMID:15226823; (TS26, RNA in situ) PMID:15226823; 1 more
- Emc7: (TS27, RNA in situ) PMID:15226823; (TS28, RNA in situ) PMID:15226823
- Eml1: (TS28, RNA in situ) PMID:15226823; (TS27, RNA in situ) PMID:15226823
- Eml2: (TS27, RNA in situ) PMID:31609468; (TS24, RNA in situ) PMID:31609468
- Eml4: (TS26, RNA in situ) PMID:15226823; (TS27, RNA in situ) PMID:15226823; 1 more
- Endod1: (TS28, RNA in situ) PMID:15226823; (TS26, RNA in situ) PMID:15226823; 1 more
- Eno1: (TS27, RNA in situ) PMID:15226823; (TS28, RNA in situ) PMID:15226823; 1 more
- Entpd4: (TS28, RNA in situ) PMID:16110338
- Epb41: (TS28, RNA in situ) PMID:15226823; (TS26, RNA in situ) PMID:15226823; 1 more
- Epb41l1: (TS28, RNA in situ) PMID:16110338
- Epb41l2: (TS27, RNA in situ) PMID:15226823; (TS26, RNA in situ) PMID:15226823; 1 more
- Epc1: (TS28, RNA in situ) PMID:15226823
- Ephb1: (TS25, RNA in situ) PMID:12971893
- Epsti1: (TS28, RNA in situ) PMID:15226823
- Erbin: (TS27, RNA in situ) PMID:15226823; (TS28, RNA in situ) PMID:15226823
- Erc1: (TS24, RNA in situ) PMID:31609468; (TS28, RNA in situ) PMID:31609468; 1 more
- Ercc2: (TS26, RNA in situ) PMID:15226823; (TS28, RNA in situ) PMID:15226823; 1 more
- Erdr1x: (TS27, RNA in situ) PMID:15226823; (TS28, RNA in situ) PMID:15226823; 1 more
- Erdr1y: (TS26, RNA in situ) PMID:15226823; (TS28, RNA in situ) PMID:15226823; 1 more
- Esd: (TS28, RNA in situ) PMID:15226823
- Esr1: (TS28, RNA in situ) PMID:15226823; (TS27, RNA in situ) PMID:15226823; 1 more
- Esrra: (TS28, RNA in situ) PMID:15226823
- Esrrb: (TS27, RNA in situ) PMID:15226823; (TS26, RNA in situ) PMID:15226823; 1 more
- Esyt2: (TS28, RNA in situ) PMID:31609468; (TS24, RNA in situ) PMID:31609468; 2 more
- Etfb (electron transferring flavoprotein, beta polypeptide): (TS28, RNA in situ) PMID:15226823; (TS27, RNA in situ) PMID:15226823
- Etnk1: (TS28, RNA in situ) PMID:15226823; (TS26, RNA in situ) PMID:15226823; 1 more
- Evl: (TS28, RNA in situ) PMID:15226823; (TS27, RNA in situ) PMID:15226823
- Eya3: (TS28, RNA in situ) PMID:15226823; (TS26, RNA in situ) PMID:15226823; 1 more
- Ezh1: (TS27, RNA in situ) PMID:15226823; (TS26, RNA in situ) PMID:15226823; 1 more
- Fabp12 (fatty acid binding protein 12): (TS28, RNA in situ) PMID:15226823; (TS27, RNA in situ) PMID:15226823
- Fabp5: (TS28, RNA in situ) PMID:15226823; (TS27, RNA in situ) PMID:15226823; 1 more
- Fabp7: (TS28, RNA in situ) PMID:15226823; (TS27, RNA in situ) PMID:15226823; 1 more
- Fam120a: (TS27, RNA in situ) PMID:15226823; (TS28, RNA in situ) PMID:15226823; 1 more
- Fam135a: (TS26, RNA in situ) PMID:15226823; (TS28, RNA in situ) PMID:15226823; 1 more
- Fam161a: (TS28, RNA in situ) PMID:15226823; (TS28, RNA in situ) PMID:20705279; 1 more
- Fam169a: (TS28, RNA in situ) PMID:15226823
- Fam3c: (TS28, RNA in situ) PMID:15226823; (TS27, RNA in situ) PMID:15226823; 1 more
- Fam53b: (TS28, RNA in situ) PMID:15226823; (TS26, RNA in situ) PMID:15226823; 1 more
- Fancc: (TS27, RNA in situ) PMID:15226823; (TS28, RNA in situ) PMID:15226823
- Fance: (TS28, RNA in situ) PMID:15226823; (TS27, RNA in situ) PMID:15226823
- Fastkd1: (TS28, RNA in situ) PMID:15226823
- Fbl: (TS27, RNA in situ) PMID:15226823; (TS28, RNA in situ) PMID:15226823
- Fbxo27 (F-box protein 27): (TS26, RNA in situ) PMID:15226823; (TS27, RNA in situ) PMID:15226823; 1 more
- Fbxw5: (TS28, RNA in situ) PMID:15226823; (TS26, RNA in situ) PMID:15226823; 1 more
- Fem1b: (TS26, RNA in situ) PMID:15226823; (TS27, RNA in situ) PMID:15226823
- Fezf2: (TS24, immunohistochemistry) PMID:26861874
- Fgf15: (TS25, RNA in situ) PMID:15465490; (TS26, RNA in situ) PMID:15226823; 2 more
- Fgf3 (fibroblast growth factor 3): (TS27, RNA in situ) PMID:15226823; (TS27, RNA in situ) PMID:31609468; 3 more
- Fgfr1: (TS26, RNA in situ) PMID:15226823; (TS28, RNA in situ) PMID:15226823; 1 more
- Fgfr2: (TS27, RNA in situ) PMID:15226823; (TS28, RNA in situ) PMID:15226823; 1 more
- Fgfrl1: (TS28, RNA in situ) PMID:15226823; (TS27, RNA in situ) PMID:15226823; 1 more
- Fhl1: (TS26, RNA in situ) PMID:15226823; (TS27, RNA in situ) PMID:15226823; 1 more
- Fjx1: (TS28, RNA in situ) PMID:15226823; (TS27, RNA in situ) PMID:15226823
- Fmnl3: (TS27, RNA in situ) PMID:31609468; (TS24, RNA in situ) PMID:31609468; 1 more
- Foxf1: (TS28, knock-in reporter) PMID:12711542
- Foxn4: (TS27, RNA in situ) PMID:15226823; (TS26, RNA in situ) PMID:15226823; 1 more
- Fryl: (TS28, RNA in situ) PMID:15226823; (TS27, RNA in situ) PMID:15226823
- Ftl1: (TS28, RNA in situ) PMID:15226823; (TS27, RNA in situ) PMID:15226823
- Fzd1 (frizzled class receptor 1): (TS28, knock-in reporter); (TS26, RNA in situ) PMID:15226823; 1 more
- Fzd2 (frizzled class receptor 2): (TS26, RNA in situ) PMID:15226823; (TS28, RNA in situ) PMID:15226823; 1 more
- Fzd3: (TS28, RNA in situ) PMID:15226823; (TS27, RNA in situ) PMID:15226823; 1 more
- Fzd4: (TS28, RNA in situ) PMID:15226823; (TS27, RNA in situ) PMID:15226823
- Fzd5: (TS27, RNA in situ) PMID:15226823; (TS27, RNA in situ) PMID:18489003; 2 more
- Fzd6: (TS26, RNA in situ) PMID:15226823; (TS28, RNA in situ) PMID:15226823; 1 more
- Fzd7: (TS27, RNA in situ) PMID:15226823; (TS28, RNA in situ) PMID:15226823
- Fzd9: (TS26, RNA in situ) PMID:15226823; (TS28, RNA in situ) PMID:15226823; 1 more
- G3bp1: (TS26, RNA in situ) PMID:15226823; (TS28, RNA in situ) PMID:15226823; 1 more
- Gabbr1: (TS27, RNA in situ) PMID:15226823; (TS26, RNA in situ) PMID:15226823; 1 more
- Gabrb3: (TS27, RNA in situ) PMID:15226823; (TS26, RNA in situ) PMID:15226823; 1 more
- Gak: (TS26, RNA in situ) PMID:15226823; (TS27, RNA in situ) PMID:15226823; 1 more
- Gatad1 (GATA zinc finger domain containing 1): (TS28, RNA in situ) PMID:12062807; (TS27, RNA in situ) PMID:12062807
- Gba2: (TS27, RNA in situ) PMID:15226823; (TS28, RNA in situ) PMID:15226823
- Gdpd5: (TS27, RNA in situ) PMID:15226823; (TS26, RNA in situ) PMID:15226823; 1 more
- Get4: (TS26, RNA in situ) PMID:15226823; (TS27, RNA in situ) PMID:15226823; 1 more
- Glcci1: (TS27, RNA in situ) PMID:15226823; (TS28, RNA in situ) PMID:15226823; 1 more
- Gldc: (TS28, RNA in situ) PMID:15226823; (TS26, RNA in situ) PMID:15226823; 1 more
- Glg1: (TS27, RNA in situ) PMID:15226823; (TS28, RNA in situ) PMID:15226823
- Glis2: (TS26, RNA in situ) PMID:15226823; (TS27, RNA in situ) PMID:15226823; 1 more

Structure: retina outer nuclear layer
Identifier: EMAPA:19157
Synonyms: neural retina outer nuclear layer
Parent terms: part of retina nuclear layer
